ABCG4 (Homo sapiens): relations recorded in MSigDB transcription factor motif sets

ABCG4 has its expression controlled by GTF2A1; GTF2A2; MEIS1; NR1H4; PAX4; SREBF1.